Other disorders of circulatory system
Homo sapiens, Enrichr library PheWeb 2019

Set type: genes mapped to variants associated with a trait
Resource: http://pheweb.sph.umich.edu/

Genes (15):
- THEM4 (thioesterase superfamily member 4)
- PRSS22 (serine protease 22)
- TFEB (transcription factor EB)
- FIGN (fidgetin, microtubule severing factor)
- SPACA1 (sperm acrosome associated 1)
- PAK1IP1 (PAK1 interacting protein 1)
- LRRTM4 (leucine rich repeat transmembrane neuronal 4)
- OTX1 (orthodenticle homeobox 1)
- MDFI (MyoD family inhibitor)
- POU2F1 (POU class 2 homeobox 1)
- KCTD8 (potassium channel tetramerization domain containing 8)
- C6orf52 (chromosome 6 open reading frame 52)
- SLC24A4 (solute carrier family 24 member 4)
- KCNIP4 (potassium voltage-gated channel interacting protein 4)
- FLYWCH2 (FLYWCH family member 2)
